Organism: Candida parapsilosis CDC317
Source: Gene Ontology annotations
Aspect: biological process
Evidence codes: IEA electronic annotation

Genes annotated directly (1):
- CHO1 (CDP-diacylglycerol-serine O-phosphatidyltransferase): acts upstream of or within, IEA

GO term: phosphatidylserine metabolic process
The chemical reactions and pathways involving phosphatidylserines, any of a class of glycerophospholipids in which the phosphatidyl group is esterified to the hydroxyl group of L-serine. They are important constituents of cell membranes.
Identifier: GO:0006658
Synonyms: phosphatidylserine metabolism
Parent terms: is a modified amino acid metabolic process; is a glycerophospholipid metabolic process
